Gene group: Alpha-glucosidases (A-GLUS)
Species: Drosophila melanogaster
Database: FlyBase gene groups
Identifier: FBgg0001349
Parent terms: subgroup of Glucosidases (GLUS)

Members (12):
Mal-B2, Mal-A2, Mal-B1, CG9485, Mal-A6, Mal-A1, Mal-A4, Mal-A8, GCS2alpha, Mal-A7, Mal-A3, Mal-A5
